# TG(20:0/22:5(4Z,7Z,10Z,13Z,16Z)/22:5(4Z,7Z,10Z,13Z,16Z))

Organism: Homo sapiens
Source: Harmonizome dataset HMDB Metabolites of Enzymes
Set type: metabolite
Association: protein-metabolite associations by manual literature curation
Measurement: association by literature curation

Genes (34):
LIPA, CD36, APOB, CETP, MTTP, PNLIP, PLB1, CES1, APOA4, MGLL, SLC27A1, MOGAT3, APOC3, PNPLA4, PNPLA3, MOGAT1, DGAT2, APOA5, PNLIPRP1, MOGAT2, DGAT1, LPL, LIPG, APOE, APOA1,
P4HB, LIPF, CEL, LIPE, CPT2, LIPC, CPT1B, CPT1A, PNLIPRP2

Link: http://www.hmdb.ca/metabolites/HMDB46067
